oocyte/zygote/embryo maturation arrest 8
Rattus norvegicus, Rat Genome Database disease ontology annotations

An oocyte/zygote/embryo maturation arrest that is characterized by female infertility due to failure of the fertilized ovum to undergo zygotic cleavage and that has material basis in homozygous mutation in the BTG4 gene on chromosome 11q23.1.

Identifier: DOID:0061310
Synonyms: oocyte maturation defect 8; OOMD8; OZEMA8
Parent terms: is a autosomal recessive disease; is a oocyte/zygote/embryo maturation arrest; is a Female Infertility
Evidence codes: ISO sequence orthology

Genes annotated directly (1):
- Btg4 (BTG anti-proliferation factor 4): ISO from OMIM; ISO from ClinVar PMID:25741868
